GO term: cellular response to dsDNA
Species: Bos taurus
Database: Gene Ontology annotations
Description: Any process that results in a change in state or activity of a cell (in terms of movement, secretion, enzyme production, gene expression, etc.) as a result of a double-stranded DNA stimulus.
Identifier: GO:1990786
Parent terms: is a cellular response to nitrogen compound; is a response to dsDNA
Aspect: biological process
Evidence codes: IEA electronic annotation

Genes annotated directly (1):
- EPG5 (ectopic P-granules 5 autophagy tethering factor): involved in, IEA
